Organism: Macaca mulatta
Source: Gene Ontology annotations
Aspect: molecular function
Evidence codes: IEA electronic annotation

Genes annotated directly (1):
- TXNRD1 (thioredoxin reductase 1): enables, IEA

GO term: NADPH peroxidase activity
Catalysis of the reaction: H2O2 + H+ + NADPH = 2 H2O + NADP+.
Identifier: GO:0050137
Parent terms: is a peroxidase activity
